PMC7226942-12864 2019 5535 MOESM5 ESM.xlsx-Clique Index-NFATC1 NFATC1
Homo sapiens, Enrichr library Rummagene transcription factors

Study: PMC7226942
Set type: gene sets mined from supplementary tables of open-access papers
Resource: https://rummagene.com/

Genes (16):
- VDR (vitamin D receptor)
- NFKB1 (nuclear factor kappa B subunit 1)
- MAZ (MYC associated zinc finger protein)
- IRF1 (interferon regulatory factor 1)
- REST (RE1 silencing transcription factor)
- TFAP2A (transcription factor AP-2 alpha)
- ZEB1 (zinc finger E-box binding homeobox 1)
- NFATC1 (nuclear factor of activated T cells 1)
- YY1 (YY1 transcription factor)
- SP1 (Sp1 transcription factor)
- STAT2 (signal transducer and activator of transcription 2)
- TFAP2C (transcription factor AP-2 gamma)
- SRF (serum response factor)
- PPARG (peroxisome proliferator activated receptor gamma)
- NRF1 (nuclear respiratory factor 1)
- RXRA (retinoid X receptor alpha)
